Organism: Caenorhabditis elegans
Source: Alliance of Genome Resources disease annotations
Evidence codes: IEA electronic annotation

Associated genes (9):
- C16D9.6 (N-acetylgalactosaminide beta-1,3-galactosyltransferase): implicated via orthology, IEA based on C1GALT1C1 (Hsa)
- paf-1 (1-alkyl-2-acetylglycerophosphocholine esterase): implicated via orthology, IEA based on PLA2G7 (Hsa)
- paf-2 (Platelet-activating factor acetylhydrolase homolog 2): implicated via orthology, IEA based on PLA2G7 (Hsa)
- scav-1 (SCAVenger receptor (CD36 family) related): implicated via orthology, IEA based on CD36 (Hsa)
- scav-2 (SCAVenger receptor (CD36 family) related): implicated via orthology, IEA based on CD36 (Hsa)
- scav-3 (Sensory neuron membrane protein 2): implicated via orthology, IEA based on CD36 (Hsa)
- scav-4 (SCAVenger receptor (CD36 family) related): implicated via orthology, IEA based on CD36 (Hsa)
- scav-5 (SCAVenger receptor (CD36 family) related): implicated via orthology, IEA based on CD36 (Hsa)
- scav-6 (SCAVenger receptor (CD36 family) related): implicated via orthology, IEA based on CD36 (Hsa)

Further genes annotated to more specific terms (1):
- W01C8.5 (DM13 domain-containing protein)

Disease: hemolytic-uremic syndrome
A kidney disease that is characterized by hemolytic anemia, thrombocytopenia, and renal failure caused by platelet thrombi in the microcirculation of the kidney and other organs.
Identifier: DOID:12554
Synonyms: Gasser's syndrome; Gasser syndrome; haemolytic-uraemic syndrome; typical hemolytic uremic syndrome
Parent terms: is a syndrome; is a uremia; is a hemolytic anemia; is a Thrombotic Microangiopathies
Child terms with annotated genes: atypical hemolytic-uremic syndrome (1)
